Organism: Rattus norvegicus
Source: miEAA, SM2miR mature

microRNAs (1):
rno-miR-146a-5p

microRNA set: Doxorubicin
